Gene list: 18160667-TableS4
Species: Homo sapiens
Database: Harmonizome dataset GeneSigDB Published Gene Signatures
Study: PMID:18160667
Link: http://genesigdb.org/genesigdb/signaturedetail.jsp?signatureId=18160667-TableS4
Set type: PubMedID
Association: gene-PubMedID associations by PubMedID of publication reporting gene signature
Measurement: association by data aggregation

Genes (73):
ADGRE1, AGRN, AMIGO2, ANGPT1, APOC1, ARHGAP22, ATP8B4, AZGP1, BAHCC1, BCL11A, CARD8, CD3D, CDC42EP4, CTNNAL1, CYP4A11, DAPK1, DENND4B, DLK1, DMWD, DPEP2, EML4, ENDOD1, EZR, FAM171A1, FGFR1,
FHL2, FLT3, FOXO1, GUCY1A1, GYPC, HOXA10, HOXA4, HOXB2, HOXB5, IFI27, IL6ST, ISG20, ITGB4, LDAH, LOX, MAL, MAP7, MIR22HG, NBL1, NFKB1, PALM2AKAP2, PBX3, PIK3R4, PLIN2, PXDN,
RGS16, S100P, S1PR1, SELENBP1, SEMA3F, SKAP2, SLC2A1, SLC6A8, SLC7A5, SMAGP, SRPX, TBXAS1, TCF4, TGM2, TRIB2, TSPAN32, TSPAN7, TUBB2A, TUBB3, TUBB4B, TUBB6, UGCG, WDR82
